Organism: Mus musculus
Source: miEAA, miRTarBase mature

microRNAs (6):
- mmu-miR-297a-5p
- mmu-miR-297c-5p
- mmu-miR-362-3p
- mmu-miR-297b-5p
- mmu-miR-340-5p
- mmu-miR-329-3p

microRNA set: Ccl28
